transferase activity, transferring alkyl or aryl (other than methyl) groups
Macaca mulatta, Gene Ontology annotations

Catalysis of the transfer of an alkyl or aryl (but not methyl) group from one compound (donor) to another (acceptor).

Identifier: GO:0016765
Synonyms: transferase activity, transferring alkyl or aryl groups, other than methyl groups
Parent terms: is a transferase activity
Child terms with annotated genes: glutathione transferase activity (28); hydroxymethylbilane synthase activity (1); methionine adenosyltransferase activity (2); prenyltransferase activity (18); spermidine synthase activity (2); alkylglycerone-phosphate synthase activity (1); corrinoid adenosyltransferase activity (1); tRNA-uridine aminocarboxypropyltransferase activity (2); spermine synthase activity (1); deoxyhypusine synthase activity (1); N-acylneuraminate-9-phosphate synthase activity (1); tRNA dimethylallyltransferase activity (1); 2-(3-amino-3-carboxypropyl)histidine synthase activity (2); tRNA 4-demethylwyosine alpha-amino-alpha-carboxypropyltransferase activity (1); rRNA small subunit aminocarboxypropyltransferase activity (1)
Aspect: molecular function
Evidence codes: IEA electronic annotation

Genes annotated directly: enables, IEA (9):
A0A1D5QBT1 COQ2 COX10 DHDDS FDFT1 FDPS MMAB NUS1 UBIAD1

Further genes annotated to more specific terms (54):
- GSTM3 (glutathione S-transferase mu 3)
- DTWD1 (DTW domain containing 1)
- GSTK1 (glutathione S-transferase kappa 1)
- FNTB (farnesyltransferase, CAAX box, beta)
- MGST3 (microsomal glutathione S-transferase 3)
- GSTA4 (glutathione S-transferase alpha 4)
- A0A1D5QW44
- GSTA2 (glutathione S-transferase alpha 2)
- DTWD2 (DTW domain containing 2)
- MGST1 (microsomal glutathione S-transferase 1)
- HPGDS (hematopoietic prostaglandin D synthase)
- PTAR1 (protein prenyltransferase alpha subunit repeat containing 1)
- NANS (N-acetylneuraminate synthase)
- GSTM2 (glutathione S-transferase mu 2)
- LTC4S (leukotriene C4 synthase)
- SMS (spermine synthase)
- LOC706634 (glutathione S-transferase theta-2B)
- GSTM5 (glutathione S-transferase mu 5)
- MAT2A (methionine adenosyltransferase 2A)
- DPH1 (diphthamide biosynthesis 1)
- GSTT1 (glutathione S-transferase theta 1)
- GSTA3 (glutathione S-transferase alpha 3)
- GSTM1 (glutathione S-transferase mu 1)
- FNTA (farnesyltransferase, CAAX box, subunit alpha)
- PTGES (prostaglandin E synthase)
- ALOX5AP (arachidonate 5-lipoxygenase activating protein)
- F6UJ19
- RABGGTB (Rab geranylgeranyltransferase subunit beta)
- DHPS (deoxyhypusine synthase)
- GSTT2B (glutathione S-transferase theta 2B)
- PDSS1 (decaprenyl diphosphate synthase subunit 1)
- LOC699679 (glutathione S-transferase theta-4)
- DPH2 (diphthamide biosynthesis 2)
- PDSS2 (decaprenyl diphosphate synthase subunit 2)
- GSTZ1 (glutathione S-transferase zeta 1)
- RABGGTA (Rab geranylgeranyltransferase subunit alpha)
- TYW2 (tRNA wybutosine-synthesizing protein 2)
- TSR3 (TSR3 ribosome maturation factor)
- GSTM4 (glutathione S-transferase mu 4)
- GGPS1 (geranylgeranyl diphosphate synthase 1)
- MAT1A (methionine adenosyltransferase 1A)
- HOOK3 (hook microtubule tethering protein 3)
- HMBS (hydroxymethylbilane synthase)
- GSTT4 (glutathione S-transferase theta 4)
- GSTO1 (glutathione S-transferase omega 1)
- PGGT1B (protein geranylgeranyltransferase type I subunit beta)
- AGPS (alkylglycerone phosphate synthase)
- GSTO2 (glutathione S-transferase omega 2)
- TRIT1 (tRNA isopentenyltransferase 1)
- SRM (spermidine synthase)
- LANCL1 (LanC like glutathione S-transferase 1)
- GSTP1 (glutathione S-transferase pi 1)
- LOC709417 (glutathione S-transferase A5)
- MGST2 (microsomal glutathione S-transferase 2)
